PRDM16 (PR/SET domain 16)
Homo sapiens, ChEA3 tissue library, breast

Content: genes co-expressed with the factor in samples of this tissue

Co-expressed genes (300):
NPAP1P4, GARIN3, DNAJC18, MYO5BP3, SPATA19, NBPF22P, PPP1R26P5, SH2D6, RP11-63N3.2, RP11-109L13.1, TACR2, RP11-597A11.3, RPL3P1, MAGEA13P, AC005033.6, FSHR, ABCC12, AC062016.1, PPP1R26P3, KCNA4, SNRPGP16, MYO5BP1, FCF1P9, OR10X1, TAS2R41,
OR52L1, CORO7, RP11-861L17.2, AC073465.2, GNAI2P2, MTND5P3, PKP4P1, RP11-188P8.3, MTND1P31, CTD-3073N11.7, RP11-575C1.1, IGKV3-34, IGKV3D-34, KCTD16, AC000362.1, RP11-144M17.1, SLC7A15P, RP11-707E21.1, AC084290.2, CTA-150C2.20, TSSK4, RP11-466G12.2, SLC35G6, RP11-275A14.1, NODAL,
IGHV3OR16-12, NANOGP8, TEDDM2P, RP11-343C2.10, SNX18P5, RP5-930J4.5, RPL26P35, RP11-129H15.1, KCNH4, MTND2P25, MPPED2, RP4-736I12.1, C3orf85, MYO5BP2, RPL36AP13, OR51B8P, RP11-762J3.1, HIC2, RP11-201K10.3, ZPBP, OR1D4, TRBV7-1, RP11-311P8.2, SUB1P4, PEBP1P3,
OR7A11P, RPL6P8, SDAD1P2, PPP1R26P1, LYZL6, DNTT, OR7E130P, ZNF487, TAF1L, RP1-209B5.2, RP11-775B15.3, EIF3IP1, IFFO1, RP3-492P14.2, IMPDH1P10, AK6P2, PARD6A, GLYCAM1, RPL17P40, RP11-642D6.1, RP11-457D20.2, FAM231A, RP11-337C18.4, RPL7P3, NACAP6,
EQTN, LRRN4, OR11H13P, RP11-107C16.2, PNLDC1, RPL18P13, OR5P2, SSU72P1, RP11-167N24.3, AC139103.1, RP11-448N11.3, CIBAR1P2, RSPH10B, SLC9A3P1, CH17-128G5.1, HECA, RIMKLA, SLC25A31, AC005281.1, RP11-166J22.1, PCSK7, RP11-452K20.1, NAT16, SVOPL, ASS1P2,
OR4A9P, CCDC122, TDGP1, OR6M3P, KYAT1, OR5M9, RP11-434H6.2, RP11-548N1.1, RPL30P1, CTNNA2, RP11-122L4.2, AC006366.3, CYP2B6, OR5BK1P, RP11-294C11.8, KRT18P26, ZNF804B, MRPL42P6, MTCO1P25, RP11-51C14.1, RP11-1267H10.2, BP-21201H5.1, HAS1, LGALS13, AC005943.2,
RBPJP6, MIR9-1HG, LAT, AC006026.1, UBAP1, PAX7, TMPRSS5, IFT52, SNX18P12, CCDC27, S100Z, ZSCAN25, AMER3, RP11-317B17.3, MAP1LC3B, DOK4, NONO, AC068491.3, HMGB1P8, GSTZ1, CABP1, RP11-468N14.11, MED29, ARHGAP28, ROCK1P1,
UBE2H, SLC26A11, FOXD4L5, PRF1, RBM11P1, PDE4C, RP11-137F15.1, AC010967.1, SMIM31, AC008072.1, FOXD4L1, FRRS1L, OR4M1, CYP4F10P, LURAP1, RP11-436J20.1, FBP2P1, NDUFS5P4, LRRC49, RP11-586D19.1, CASS4, PTGER4P3, AC156455.2, AGBL1, GADL1,
PEAK1, TMPRSS11B, FCGR2B, FAM135B, PLPPR1, RP11-74M13.4, ZNF563, OR6U2P, RP11-694I15.7, MED9, DUS4L, VPREB3, KIR3DX1, PLIN5, SCN3B, MUC17, REDIC1, AKAP6, PPP5D1P, FADS2B, NME9, RP11-325P15.2, DRC11L, CTD-3006G17.2, DPY19L2P2,
CCDC148, RP11-444E17.6, CTNNA3, FAM221B, PRPSAP1, NR1D2, SLC6A6, POU5F1, AL023806.1, FTHL18P, RSPH10B2, C19orf44, PATE4, RP11-169L17.3, OR13C9, FGF22, RP11-49C9.2, LRP2BP, SSX6P, CXXC1, RP11-455G16.1, USH2A, LINC02898, HYKK, SLC14A2,
RP11-407P15.2, PSMC1P10, STK33, GCNT1P5, SLC6A20, LDHAL6CP, DGCR5, ZNF764, RAB6C-AS1, PSMC1P8, EPS15P1, TCF21, FAM153B, CA5A, OR2H1, HELB, GLULP5, FAM3A, IGFL4, OR5M11, CFAP69, KCNE1, POU5F2, KIAA2012, CAPS2,
BCRP2, CLNK, ERN2, RILPL2, AOX2P, RP11-646I6.3, PCDHA4, EFCAB6, ALG11, EYS, MTCO3P8, RP11-400K9.2, LRGUK, FOXD4L4, TMEM236, SYN3, AC213203.1, ACSM2B, OTOA, RP5-1000K24.2, TPH2, CTB-167G5.6, TIMM44, FGF13, TTC34
